microRNA set: cortical endoplasmic reticulum (GO:0032541)
Species: Mus musculus
Database: miEAA, GO Annotations indirect mature

microRNAs (36):
mmu-let-7b-5p, mmu-miR-10a-5p, mmu-miR-10b-5p, mmu-miR-1194, mmu-miR-1195, mmu-miR-1199-5p, mmu-miR-124-3p, mmu-miR-129-5p, mmu-miR-139-5p, mmu-miR-149-5p, mmu-miR-15a-5p, mmu-miR-1896, mmu-miR-1912-3p, mmu-miR-26a-5p, mmu-miR-298-5p, mmu-miR-3089-5p, mmu-miR-324-3p, mmu-miR-329-3p, mmu-miR-339-5p, mmu-miR-342-3p, mmu-miR-362-3p, mmu-miR-377-3p, mmu-miR-423-3p, mmu-miR-425-5p, mmu-miR-466f-3p,
mmu-miR-466i-3p, mmu-miR-466m-3p, mmu-miR-466o-3p, mmu-miR-484, mmu-miR-490-3p, mmu-miR-5135, mmu-miR-665-3p, mmu-miR-706, mmu-miR-709, mmu-miR-876-5p, mmu-miR-883b-5p
